# GOBP_CELLULAR_RESPONSE_TO_ARSENIC_CONTAINING_SUBSTANCE

Organism: Homo sapiens
Source: MSigDB 2026.2.Hs, GO biological process

cellular response to arsenic-containing substance

Members (15):
- UROS (uroporphyrinogen III synthase)
- GSTO1 (glutathione S-transferase omega 1)
- DHX36 (DEAH-box helicase 36)
- DDX3X (DEAD-box helicase 3 X-linked)
- VCP (valosin containing protein)
- ZFAND1 (zinc finger AN1-type containing 1)
- MKNK2 (MAPK interacting serine/threonine kinase 2)
- DAXX (death domain associated protein)
- PPIF (peptidylprolyl isomerase F)
- ZC3H12A (zinc finger CCCH-type containing 12A)
- SLC38A2 (solute carrier family 38 member 2)
- MAPK13 (mitogen-activated protein kinase 13)
- GSTO2 (glutathione S-transferase omega 2)
- HNRNPA1 (heterogeneous nuclear ribonucleoprotein A1)
- HSF1 (heat shock transcription factor 1)

Exact source: GO:0071243
